Organism: Homo sapiens
Source: Probes & Drugs

Targets (5):
- BRDT (bromodomain testis associated): biochemical pActivity 6.45
- BRD3 (bromodomain containing 3): biochemical pActivity 6.91
- BRD4 (bromodomain containing 4): biochemical pActivity 7.39
- NAMPT (nicotinamide phosphoribosyltransferase): biochemical pActivity 7.46
- BRD2 (bromodomain containing 2): biochemical pActivity 6.31

Compound: BRD4/NAMPT-IN-1
